Organism: Mus musculus
Source: DoRothEA
Confidence scale: A (highest, curated) to E (lowest, predicted from motifs or co-expression)

Confidence B, positive mode of regulation (12):
Nanp, Lsm14a, Pura, Slc39a9, Gtf2a1, Cul3, Rbm15, Ube2d3, Rmi1, Yod1, Ireb2, Zzz3

Transcription factor: Zbtb33 (zinc finger and BTB domain containing 33)
